Gene list: hipk2mediated
Species: Homo sapiens
Database: Harmonizome dataset GeneRIF Biological Term Annotations
Set type: biological term
Association: gene-biological term associations from literature-supported statements describing functions of genes
Measurement: association by literature curation

Genes (9):
- HIF1A (hypoxia inducible factor 1 subunit alpha)
- PML (PML nuclear body scaffold)
- TCF7 (transcription factor 7)
- SP100 (SP100 nuclear body protein)
- TP53 (tumor protein p53)
- VIM (vimentin)
- CDKN1B (cyclin dependent kinase inhibitor 1B)
- SUMO1 (small ubiquitin like modifier 1)
- HIPK2 (homeodomain interacting protein kinase 2)
